Organism: Mus musculus
Source: Gene Ontology annotations
Aspect: cellular component
Evidence codes: IBA biological aspect of ancestor; IEA electronic annotation; ISO sequence orthology; ISS sequence or structural similarity; NAS non-traceable author statement

Genes annotated directly (6):
- Casp1 (caspase 1): part of, NAS PMID:25879281; ISS; ISO
- Casp12 (caspase 12): part of, IBA
- Casp4 (caspase 4, apoptosis-related cysteine peptidase): part of, IBA; ISO
- Nlrp1a (NLR family, pyrin domain containing 1A): part of, NAS PMID:25879281; ISS; ISO
- Nlrp1b (NLR family, pyrin domain containing 1B): part of, NAS PMID:25879281; ISS; ISO
- Pycard (PYD and CARD domain containing): part of, ISO; IEA

GO term: NLRP1 inflammasome complex
An inflammasome complex that consists of two components, NLRP1 (NALP1) and caspase-1 or caspase-5. The exact mechanisms of NLRP1 activation remain obscure, but potassium ion efflux appears to be essential.
Identifier: GO:0072558
Synonyms: NALP1 inflammasome complex
Parent terms: is a canonical inflammasome complex
